Disease: irritant dermatitis
Species: Rattus norvegicus
Database: Rat Genome Database disease ontology annotations
Description: A contact dermatitis that is characterized by a cutaneous inflammatory reaction to repeated contact with an irritant substance, friction, liquid, or adverse temperature that interacts with the skin and often has symptom erythema, edema, scaling, pain, pruritis, or burning sensation.
Identifier: DOID:2772
Synonyms: irritant contact dermatitis; irritant dermatitides; primary irritant dermatitides; primary irritant dermatitis
Parent terms: is a contact dermatitis
Child terms with annotated genes: phototoxic dermatitis (1)
Evidence codes: IEP expression pattern; ISO sequence orthology

Genes annotated directly (11):
- C2 (complement C2): ISO from CTD PMID:27258892
- Cbr1 (carbonyl reductase 1): ISO from CTD PMID:25818598
- Flg (filaggrin): susceptibility, ISO PMID:18637008
- Ier3 (immediate early response 3): ISO from CTD PMID:27258892
- Il4 (interleukin 4): IEP PMID:19690449
- RT1-Ha (RT1 class II, locus Ha): ISO from CTD PMID:27258892
- RT1-Hb-ps1 (RT1 class II, locus Hb, pseudogene 1): ISO from CTD PMID:27258892
- Stat3 (signal transducer and activator of transcription 3): treatment, ISO PMID:21511023
- Trim10 (tripartite motif-containing 10): ISO from CTD PMID:27258892
- Trim31 (tripartite motif-containing 31): ISO from CTD PMID:27258892
- Trim40 (tripartite motif-containing 40): ISO from CTD PMID:27258892

Further genes annotated to more specific terms (1):
Fzd6
